Enterocytes, Intestine
Danio rerio, singleCellBase

Papers: Single-cell RNA sequencing reveals size-dependent effects of polystyrene microplastics on immune and secretory cell populations from zebrafish intestines
Tissue: Intestine

Markers, PMID 32092251 (1):
fabp2
